Organism: Macaca mulatta
Source: Gene Ontology annotations
Aspect: biological process
Evidence codes: IBA biological aspect of ancestor; IEA electronic annotation

Genes annotated directly (3):
- CYLD (CYLD lysine 63 deubiquitinase): involved in, IEA
- OTULIN: involved in, IBA; IEA
- SPATA2 (spermatogenesis associated 2): involved in, IEA

GO term: protein linear deubiquitination
A protein deubiquitination process in which a linear polymer of ubiquitin, formed by the amino-terminal methionine (M1) of one ubiquitin molecule and by the carboxy-terminal glycine (G76) of the next, is removed from a protein.
Identifier: GO:1990108
Parent terms: is a protein deubiquitination
